microRNA set: CRY1
Species: Homo sapiens
Database: miEAA, NPInter mature

microRNAs (3):
- hsa-miR-665
- hsa-miR-324-3p
- hsa-miR-615-3p
